Organism: Homo sapiens
Source: Harmonizome dataset HMDB Metabolites of Enzymes
Set type: metabolite
Association: protein-metabolite associations by manual literature curation
Measurement: association by literature curation

Genes (34):
- MTTP (microsomal triglyceride transfer protein)
- CETP (cholesteryl ester transfer protein)
- PNLIPRP2 (pancreatic lipase related protein 2 (gene/pseudogene))
- LIPG (lipase G, endothelial type)
- CPT1A (carnitine palmitoyltransferase 1A)
- PNLIP (pancreatic lipase)
- LIPC (lipase C, hepatic type)
- MOGAT2 (monoacylglycerol O-acyltransferase 2)
- LIPF (lipase F, gastric type)
- MOGAT3 (monoacylglycerol O-acyltransferase 3)
- CES1 (carboxylesterase 1)
- CPT1B (carnitine palmitoyltransferase 1B)
- APOA1 (apolipoprotein A1)
- PNPLA4 (patatin like domain 4, phospholipase and triacylglycerol lipase)
- MOGAT1 (monoacylglycerol O-acyltransferase 1)
- LIPA (lipase A, lysosomal acid type)
- CPT2 (carnitine palmitoyltransferase 2)
- CD36 (CD36 molecule (CD36 blood group))
- PLB1 (phospholipase B1)
- PNPLA3 (patatin like domain 3, 1-acylglycerol-3-phosphate O-acyltransferase)
- PNLIPRP1 (pancreatic lipase related protein 1)
- APOA5 (apolipoprotein A5)
- P4HB (prolyl 4-hydroxylase subunit beta)
- MGLL (monoglyceride lipase)
- APOA4 (apolipoprotein A4)
- DGAT2 (diacylglycerol O-acyltransferase 2)
- LIPE (lipase E, hormone sensitive type)
- APOE (apolipoprotein E)
- SLC27A1 (solute carrier family 27 member 1)
- APOC3 (apolipoprotein C3)
- CEL (carboxyl ester lipase)
- APOB (apolipoprotein B)
- DGAT1 (diacylglycerol O-acyltransferase 1)
- LPL (lipoprotein lipase)

Gene set: TG(20:4(5Z,8Z,11Z,14Z)/18:4(6Z,9Z,12Z,15Z)/20:5(5Z,8Z,11Z,14Z,17Z))
Link: http://www.hmdb.ca/metabolites/HMDB54283
